Gene list: Non-Hodgkins lymphoma
Species: Homo sapiens
Database: Enrichr library PheWeb 2019
Set type: genes mapped to variants associated with a trait
Resource: http://pheweb.sph.umich.edu/

Genes (25):
- CCNI (cyclin I)
- PNMA1 (PNMA family member 1)
- TENM2 (teneurin transmembrane protein 2)
- ZNF717 (zinc finger protein 717)
- AP000783.1
- ABR (ABR activator of RhoGEF and GTPase)
- CTD-3088G3.8
- NUDT12 (nudix hydrolase 12)
- TOX (thymocyte selection associated high mobility group box)
- SEMA4B (semaphorin 4B)
- ACAN (aggrecan)
- CNTNAP2 (contactin associated protein 2)
- LINC03041 (long independently transcribed non-coding RNA 3041)
- SFRP2 (secreted frizzled related protein 2)
- EGLN3 (egl-9 family hypoxia inducible factor 3)
- IGSF21 (immunoglobin superfamily member 21)
- BEST3 (bestrophin 3)
- NUDC (nuclear distribution C, dynein complex regulator)
- SIAH1 (siah E3 ubiquitin protein ligase 1)
- MUC2 (mucin 2, oligomeric mucus/gel-forming)
- EPM2A (EPM2A glucan phosphatase, laforin)
- VMA21 (vacuolar ATPase assembly factor VMA21)
- LUZP2 (leucine zipper protein 2)
- PDGFD (platelet derived growth factor D)
- CLMP (CXADR like cell adhesion molecule)
